# Exudative Vitreoretionpathy

Organism: Homo sapiens
Source: Harmonizome dataset DisGeNET Gene-Disease Associations
Set type: disease
Association: gene-disease associations curated from genetic association studies
Measurement: genetic association by data aggregation from genome-wide association and other genetic association studies

Genes (7):
CTNNB1, FZD4, LRP5, NDP, PRSS23, TSPAN12, ZNF408

Link: https://www.disgenet.org/browser/0/1/0/C1844579
